oxidoreductase activity, acting on a sulfur group of donors, NAD(P) as acceptor
Schizosaccharomyces pombe, Gene Ontology annotations

Catalysis of an oxidation-reduction (redox) reaction in which a sulfur-containing group acts as a hydrogen or electron donor and reduces NAD or NADP.

Identifier: GO:0016668
Synonyms: oxidoreductase activity, acting on NADH or NADPH, disulfide as acceptor; oxidoreductase activity, acting on NADH or NADPH, disulphide as acceptor; oxidoreductase activity, acting on sulphur group of donors, NAD or NADP as acceptor
Parent terms: is a oxidoreductase activity, acting on a sulfur group of donors
Child terms with annotated genes: dihydrolipoyl dehydrogenase (NADH) activity (1); glutathione-disulfide reductase (NADPH) activity (1); sulfite reductase (NADPH) activity (2); protein-disulfide reductase [NAD(P)H] activity (2)
Aspect: molecular function
Evidence codes: IEA electronic annotation; ISO sequence orthology

Genes annotated directly (3):
- aif1 (flavoprotein): enables, ISO
- pgr1 (glutathione reductase Pgr1;glutathione-disulfide reductase Pgr1): enables, IEA
- dld1 (dihydrolipoamide dehydrogenase Dld1): enables, IEA

Further genes annotated to more specific terms (4):
trr1, sir1, SPOM_SPBC21C3.12C, met10
